# HCT15

Organism: Homo sapiens
Source: Harmonizome dataset CCLE Cell Line Gene CNV Profiles
Set type: cell line
Association: gene-cell line associations by copy number variation of gene across cell lines
Measurement: copy number variation by microarray

High copy number (108):
NOP53, BIN1, SOX6, GAL3ST2, ARHGEF3, SNORD23, DYNC1H1, MEIG1, PIK3R3, LOC643733, SORD, RTL9, CRIPTO3, ETS1, USP20, HCG22, NELL1, LINC01194, DOCK8, FAM153A, TMEM108, AMMECR1, FAM74A1, SPATA31A1, FRY,
GALNTL6, SPATA6, SV2C, MYOM2, GABRG3, EIF2B1, RRP7BP, BUB1, ANKS1B, GTF2H3, SEMA6D, CCNY, EPHX2, DLL4, PPP1R14D, LOC100133286, GALNT15, RHOV, PRR5, CHAC1, VPS18, DLG2, SPINT1, SERHL2, RAF1,
NUTM2A, GATD3, PWP2, ADAM3A, HTATIP2, CDRT15P2, GOLGA6L9, RPS17, MLIP, FRK, PATJ, PRMT3, UBE2Q2P2, LINC02907, PRR5-ARHGAP8, KIF1B, EGFR, UGT2B15, NT5DC3, LOC100129534, PLCH2, HES5, PANK4, PRXL2B, LOC115110,
TNFRSF14, MMEL1, FAM185A, UGT2B28, MORN1, PTPRK, TTC41P, FNIP2, GABRD, RER1, PEX10, FAAP20, SKI, TTC34, SPMIP2, MIR3688-1, MIR3688-2, RAPGEF2, WWOX, PPID, CMSS1, FILIP1L, PRKCZ, LINGO2, RFPL4B,
CCN6, FAM229B, TUBE1, LAMA4, FYN, TMEM177, CFAP221, NUP210

Low copy number (17):
HTR2C, VIM, MIR1827, PEAK1, BRMS1L, SPOCK3, RALGAPA1, KIR3DL1, MIR4317, PREP, OR4F5, TXNL4B, ERC2, CUBN, DNAI3, HPR, HP
